Organism: Sus scrofa
Source: miEAA, GO Annotations indirect mature

microRNAs (2):
ssc-let-7e ssc-miR-125b

microRNA set: iron ion binding (GO:0005506)
